# HLA-DQB1

Organism: Homo sapiens
Source: miEAA, NPInter mature

microRNAs (30):
hsa-miR-4260, hsa-miR-550a-3p, hsa-miR-3123, hsa-miR-425-3p, hsa-miR-622, hsa-miR-4306, hsa-miR-185-3p, hsa-miR-3189-3p, hsa-miR-148a-3p, hsa-miR-326, hsa-miR-200c-3p, hsa-miR-3122, hsa-miR-330-3p, hsa-miR-526b-3p, hsa-miR-34c-3p, hsa-miR-760, hsa-miR-186-3p, hsa-miR-3150a-3p, hsa-miR-411-3p, hsa-miR-298, hsa-miR-342-3p, hsa-miR-492, hsa-miR-2861, hsa-miR-152-3p, hsa-miR-125a-3p,
hsa-miR-3192-5p, hsa-miR-4274, hsa-miR-148b-3p, hsa-miR-4283, hsa-miR-338-3p
